Transcription factor: SOX21 (SRY-box transcription factor 21)
Species: Homo sapiens
Database: ChEA3 tissue library, cervix
Content: genes co-expressed with the factor in samples of this tissue

Co-expressed genes (300):
H3C11, ZFHX3, S100A9, GIMAP1-GIMAP5, DUOXA1, SIGLEC1, C1QC, RAPGEFL1, H4C6, CLDN4, CCR8, AMN, TMPRSS4, MYH14, OR2I1, CH17-262H11.1, TNFRSF18, ITPKC, RP11-1094M14.8, NOTCH3, VANGL2, H4C13, PRSS22, VWA1, CASZ1,
TMEM278, IQCF2, PLXNB3, CEACAM5, IGLV1-36, IGLV2-18, KRT16, SIX6, DTX2P1, FUT3, XAGE1A, ADAM8, CAPN13, UBA7, SOWAHB, CRYBG2, DUOXA2, DUOX2, RP11-402J7.2, BUB1B-PAK6, PPEF2, NECTIN4, GRHL3, STAB1, IGHV3-13,
GPR15, EPS8L1, IGLV7-43, E2F3P1, SUSD4, IGLVI-70, HOXB1, C1QA, RP11-706C16.13, EPHB3, NANOGP2, PML, PLEKHG7, TRBJ1-6, TAP1, CTSD, DTX2, ZAP70, CX3CL1, PLLP, DUOX1, MUC4, CALB2, IGLV5-45, LINC02694,
TRBV5-6, PCP4L1, SLC26A9, IGHV2-5, IGHV4-55, LGALS7B, LLNLF-176F2.1, IGHJ1, IGHV3-15, ZBTB7C, IGHA1, LLNLF-173C4.2, ZNF750, TRAJ34, AC011513.3, TRBV9, ESAM, GAPDHP54, ARHGAP23, PGLYRP3, HMGN1P36, ZNF185, TTC22, RP11-427P5.2, IGHV3-33,
TRAJ29, IGHV1-58, PLEKHG5, NRSN1, ACP5, IGHV1-18, ST14, RP11-43D4.2, RHCG, TRAJ40, CD5, TRBV19, TOLLIP, FGFR3, GRAP2, AC133141.1, SLCO2B1, LIMD2, TMC8, KRT15, H1-3, APOE, TGM1, TP73, ANO9,
A2ML1, DSG3, IGHV1OR16-1, PTP4A3, IGHV4-31, TRAJ10, ELOA3P, CIITA, CD82, AC069513.1, CD3E, CYP4Z2P, RP11-120K18.3, SDC1, TRBJ1-5, GPSM3, SIT1, PKP1, HLA-B, IGHG1, B4GALNT3, TGM2, NLRC5, TYMP, IGHV1-24,
CERS3, IGLC2, ALPK3, PTX3, IGHV3-20, ADH7, H3C12, IGLV4-69, IGHJ3, CSF3, ABCA13, TNFRSF4, MAP3K6, ALS2CL, LCN2, TRBJ1-4, ARHGAP27, PLEKHM1, SLC17A9, PRSS45P, TRAV8-6, CCN4, FOXN1, PGLYRP4, PADI1,
TRAJ12, IGKV2-28, DYSF, IGLV1-40, CEACAM6, IGHA2, IGLV2-11, HLA-E, SERPINB3, C1QB, SERPINB13, AL513122.2, AKR1E2, IGSF9, IGHV2-26, TRBV4-3, TRAV4, IGHV3-72, IGLV2-34, TRBV18, FCGBP, APOL1, ADAMTS2, IGKV4-1, CH17-60O17.5,
TCF3P1, IGHV3-23, H3C3, IGHV7-40, IGHV3-49, MUC5AC, IGKV1D-27, LBX1, IGHV5-51, H2BC3, ARHGEF10L, IGHJ2P, ELOA3DP, IGKV1D-39, IGHV3-63, SPOCK2, TRAJ25, LPA, IGHV1-46, HS6ST1, RP11-191A15.2, TRAJ33, IGHV1-3, PRSS50, AC233755.2,
RYR1, NECTIN1, ARHGAP4, IGLV2-14, SYT8, COL18A1, HAPLN3, TRBV5-1, NOTCH1, MAPK13, SHC2, IGHJ3P, KISS1, RP11-1166P10.8, IGHV4-59, IGLV1-44, MOGAT2, TRBV2, LRP10, KLHDC7B, AQP7P1, HCG4P11, APLNR, PPP1R16B, IGHV3-30,
IGHV1-14, IGLV3-16, EPN3, TRAV3, TIFAB, PRKD2, RP5-1050K3.3, TP53I11, AC136616.2, RIN3, IGHV3-21, RP11-486B10.4, PIGR, TRBV3-1, DBNL, CEP170B, CYP4Z1, IGKV3-7, ARHGEF34P, ERBB2, CPNE5, LCN1P1, IGKV1-37, TRBV25-1, ARHGEF5,
C2CD4B, CD6, STK40, MXRA5, PROM2, IGHV4-28, TRBV7-3, GPR174, RELB, FAT2, RUFY4, LY6D, SP6, PKP3, IGLV3-10, C11orf21, RP11-34P13.16, SPINT1, IGLV3-25, RP11-731D1.3, TNFAIP2, MYO3A, TRAJ19, CEACAM21, MUC20
